intermediate filament cytoskeleton organization
Sus scrofa, Gene Ontology annotations

A process that is carried out at the cellular level which results in the assembly, arrangement of constituent parts, or disassembly of cytoskeletal structures comprising intermediate filaments and their associated proteins.

Identifier: GO:0045104
Synonyms: intermediate filament cytoskeleton organisation
Parent terms: is a cytoskeleton organization; is a intermediate filament-based process
Child terms with annotated genes: intermediate filament polymerization or depolymerization (1); intermediate filament organization (72); neurofilament cytoskeleton organization (2); postsynaptic intermediate filament cytoskeleton organization (3)
Aspect: biological process
Evidence codes: IBA biological aspect of ancestor; IEA electronic annotation; ISS sequence or structural similarity

Genes annotated directly (3):
- CSNK1A1 (casein kinase 1 alpha 1): involved in, ISS
- KRT18 (keratin 18): involved in, IBA; IEA
- SACK1H (scaffolding CK1 anchoring protein H): involved in, IBA; IEA

Genes annotated directly: involved in, IEA; IBA (5):
DST, EVPL, PPL, DSP, MACF1

Genes annotated directly: involved in, IEA (5):
- KRT3 (keratin 3)
- EPPK1 (epiplakin 1)
- A0A8W4FGV4
- PLEC (plectin)
- KRT74 (keratin 74)

Further genes annotated to more specific terms (69):
- A0A287BH52
- AGFG1 (ArfGAP with FG repeats 1)
- ATF2 (activating transcription factor 2)
- BFSP1 (beaded filament structural protein 1)
- BFSP2 (beaded filament structural protein 2)
- DES (desmin)
- GFAP (glial fibrillary acidic protein)
- INA (internexin neuronal intermediate filament protein alpha)
- KLHL24 (kelch like family member 24)
- KRT1 (keratin 1)
- KRT10 (keratin 10)
- KRT12 (keratin 12)
- KRT15 (keratin 15)
- KRT17
- KRT19 (keratin 19)
- KRT2 (keratin 2)
- KRT20 (keratin 20)
- KRT23 (keratin 23)
- KRT24 (keratin 24)
- KRT25 (keratin 25)
- KRT26 (keratin 26)
- KRT27 (keratin 27)
- KRT28 (keratin 28)
- KRT32 (keratin 32)
- KRT34 (keratin 34)
- KRT35 (keratin 35)
- KRT39 (keratin 39)
- KRT4 (keratin 4)
- KRT40 (keratin 40)
- KRT5 (keratin 5)
- KRT71 (keratin 71)
- KRT72 (keratin 72)
- KRT73 (keratin 73)
- KRT75 (keratin 75)
- KRT77 (keratin 77)
- KRT78 (keratin 78)
- KRT79 (keratin 79)
- KRT80 (keratin 80)
- KRT82 (keratin 82)
- KRT84 (keratin 84)
- LOC100155249 (keratin, type II cytoskeletal 2 oral-like)
- LOC100515166 (keratin, type I cytoskeletal 13)
- LOC100516036 (keratin, type I cuticular Ha3-II)
- LOC100523123 (keratin, type II cuticular Hb1)
- LOC100523670 (keratin, type II microfibrillar, component 7C)
- LOC100524022 (keratin, type II cuticular Hb5)
- LOC100525573 (keratin, type II cuticular Hb5-like)
- LOC100621351 (keratin, type II cytoskeletal 5-like)
- LOC100621639 (keratin, type II cuticular Hb6-like)
- LOC100621844 (keratin, type II microfibrillar, component 7C)
- LOC100623387 (keratin, type I microfibrillar, 47.6 kDa)
- LOC100626722 (keratin, type II cytoskeletal 7)
- LOC100737030 (keratin, type I cytoskeletal 42)
- LOC100737483 (keratin, type II cytoskeletal 6A)
- LOC102164968 (keratin, type II cytoskeletal 6C)
- LOC106507258 (keratin, type II cuticular Hb6)
- LOC110255272 (keratin, type I cytoskeletal 14-like)
- LOC110255312 (keratin, type I cytoskeletal 14)
- LOC110260665 (keratin, type II cytoskeletal 6A-like)
- MTM1 (myotubularin 1)
- NEFH (neurofilament heavy chain)
- NEFL (neurofilament light chain)
- NEFM (neurofilament medium chain)
- PKP1 (plakophilin 1)
- PKP2 (plakophilin 2)
- PRPH (peripherin)
- SOD1 (superoxide dismutase 1)
- TCHH (trichohyalin)
- VIM (vimentin)
